Organism: Mus musculus
Source: miEAA, NPInter mature

microRNAs (14):
- mmu-miR-217-5p
- mmu-miR-500-3p
- mmu-miR-28a-5p
- mmu-miR-378a-3p
- mmu-miR-499-5p
- mmu-miR-339-5p
- mmu-miR-582-5p
- mmu-miR-338-3p
- mmu-miR-362-5p
- mmu-miR-876-5p
- mmu-miR-409-3p
- mmu-miR-543-3p
- mmu-miR-219a-5p
- mmu-miR-208a-3p

microRNA set: Gm15789
